Organism: Macaca mulatta
Source: Gene Ontology annotations
Aspect: cellular component
Evidence codes: IBA biological aspect of ancestor; IEA electronic annotation

Genes annotated directly (2):
- CD44 (CD44 molecule): part of, IBA; IEA
- CD74 (CD74 molecule): part of, IEA

GO term: macrophage migration inhibitory factor receptor complex
A protein complex that binds macrophage migration inhibitory factor. Comprises CD74 and CD44 cell surface proteins.
Identifier: GO:0035692
Parent terms: is a signaling receptor complex
